Organism: Caenorhabditis elegans
Source: WormEnrichr library GO Biological Process GeneRIF
Set type: genes linked to the term through PubMed papers that mention both

Genes (14):
- acdh-11 (Acyl-CoA dehydrogenase family member 11)
- acox-1.1 (Acyl-coenzyme A oxidase acox-1.1)
- cblc-1 (MMACHC-like protein)
- cebp-2 (CCAAT/enhancer-binding protein homolog 2)
- cyp-13A12 (Cytochrome P450)
- daf-12 (Nuclear hormone receptor HR3;Nuclear hormone receptor family member daf-12)
- daf-16 (Forkhead box protein O)
- daf-2 (Insulin-like receptor subunit beta;Protein kinase domain-containing protein;receptor protein-tyrosine kinase)
- hsf-1 (Heat shock transcription factor hsf-1)
- klf-3 (Kruppel-like factor 3)
- lbp-5 (Fatty acid-binding protein homolog 5)
- nhr-49 (NR LBD domain-containing protein;Nuclear hormone receptor family member nhr-49)
- nhr-8 (Nuclear hormone receptor family member nhr-8)
- skn-1 (BZIP domain-containing protein;Protein skinhead-1)

Gene list: fatty acid oxidation (GO:0019395)
